Keratosis
Homo sapiens, Enrichr library Jensen DISEASES

Set type: genes associated with a disease
Resource: http://diseases.jensenlab.org/

Genes (27):
GJB6, POMP, KRT5, SART3, FLG, KRT74, SAT1, ARPC3, MVK, WSCD2, FGFR3, SLURP1, SLC17A9, KRT16, IVL, KRT6B, CDH17, CTSC, KRT14, DSP, GJB2, TAT, KRT17, CLEC2A, LORICRIN,
DSG1, LOC256021
